# plus-end directed microtubule sliding

Organism: Nakaseomyces glabratus CBS 138
Source: Gene Ontology annotations
Aspect: biological process
Evidence codes: IEA electronic annotation

The movement of one microtubule along another microtubule, where the motion is directed towards the plus ends of the microtubules.

Genes annotated directly (1):
- KAR3 (Kar3p): acts upstream of or within, IEA

Identifier: GO:0031535
Parent terms: is a microtubule sliding
